# Late Phase of HIV Life Cycle

Organism: Homo sapiens
Source: Harmonizome dataset Reactome Pathways 2014
Set type: pathway

Genes (125):
NUP37, TBP, XPO1, NUP155, RAN, TAF11, RPS27A, ELL, RCC1, VPS37A, VTA1, NELFB, PDCD6IP, TAF9B, NUP153, GTF2A2, NUP93, VPS4B, UBC, TAF5, CDK7, POLR2A, NUP107, SSRP1, GTF2E2,
GTF2H3, TAF12, NUP85, VPS37B, AAAS, POLR2B, SEH1L, POLR2D, POLR2K, NELFE, CCNT1, NELFA, SUPT16H, POLR2L, POLR2I, RANGAP1, CCNT2, TAF13, NUP54, RANBP2, RANBP1, TAF3, POLR2G, GTF2H1, NUP214,
NCBP1, TSG101, POLR2H, TCEA1, SUPT4H1, TAF4B, TAF9, CHMP3, VPS37C, NUP42, POLR2C, NELFCD, ELOA, NUP43, CDK9, UBB, TAF2, ELOC, TAF10, NUP210, GTF2F1, NUP188, RNMT, VPS37D, GTF2B,
VPS4A, CHMP5, TAT, CCNH, POLR2F, NUP133, CHMP4A, POM121, MNAT1, ERCC2, CHMP4C, NUP35, CHMP2B, NEDD4L, GTF2E1, TAF6, NUP98, RAE1, SUPT5H, GTF2F2, CHMP6, NUP58, RNGTT, NUP88, NUP62,
TPR, CHMP7, NUP205, UBA52, FURIN, POLR2E, ERCC3, NUP50, GTF2H4, TAF1, CHMP4B, POLR2J, NUP160, NMT2, CTDP1, TAF1L, ELOB, GTF2H2, GTF2A1, NCBP2, NMT1, PPIA, CHMP2A, TAF4, VPS28

Link: http://www.reactome.org/PathwayBrowser/#/R-HSA-162599
